Organism: Homo sapiens
Source: miEAA, miRWalk GO mature

microRNAs (16):
hsa-miR-132-3p, hsa-miR-148b-3p, hsa-miR-31-5p, hsa-miR-33a-5p, hsa-miR-16-5p, hsa-miR-34a-5p, hsa-miR-21-5p, hsa-miR-183-5p, hsa-miR-23a-3p, hsa-miR-320a-3p, hsa-miR-126-3p, hsa-miR-30c-5p, hsa-miR-7-5p, hsa-miR-128-3p, hsa-miR-126-5p, hsa-miR-101-3p

microRNA set: GO0033603 positive regulation of dopamine secretion
